# separase-securin complex

Organism: Gallus gallus
Source: Gene Ontology annotations
Aspect: cellular component
Evidence codes: IEA electronic annotation

A protein complex that includes separase (a protease which cleaves cohesin as part of chromosome separation) and securin, a protease inhibitor. Chromosome separation is inhibited until securin is degraded by the Anaphase Promoting Complex (APC).

Genes annotated directly (1):
- ESPL1 (extra spindle pole bodies like 1, separase): part of, IEA

Identifier: GO:1990520
Synonyms: Cut1-2 complex
Parent terms: is a endopeptidase complex
